Organism: Arabidopsis thaliana
Source: miEAA, miRBase Pubmed precursor

microRNAs (2):
- ath-MIR390a
- ath-MIR390b

microRNA set: 15632092
